Organism: Canis lupus familiaris
Source: Gene Ontology annotations
Aspect: biological process
Evidence codes: IEA electronic annotation

Genes annotated directly (3):
- PDE12 (phosphodiesterase 12): involved in, IEA
- GATA3 (GATA binding protein 3): involved in, IEA
- GAS6 (growth arrest specific 6): involved in, IEA

GO term: cellular response to interferon-alpha
Any process that results in a change in state or activity of a cell (in terms of movement, secretion, enzyme production, gene expression, etc.) as a result of an interferon-alpha stimulus. Interferon-alpha is a type I interferon.
Identifier: GO:0035457
Synonyms: cellular response to leukocyte interferon; cellular response to lymphoblast interferon; cellular response to lymphoblastoid interferon
Parent terms: is a response to interferon-alpha; is a cellular response to cytokine stimulus
